Organism: Homo sapiens
Source: Harmonizome dataset Pathway Commons Protein-Protein Interactions
Set type: interacting protein
Association: protein-protein associations from low-throughput or high-throughput protein-protein interaction data
Measurement: association by data aggregation

Genes (8):
MPG TRAF6 HNF4A UBC MCC NRF1 EIF1B ATG5

Set: REXO2
RNA exonuclease 2. This gene encodes a 3'-to-5' exonuclease specific for small (primarily 5 nucleotides or less in length) single-stranded RNA and DNA oligomers. This protein may have a role in DNA repair, replication, and recombination, and in RNA processing and degradation. It may also be involved in resistance of human cells to UV-C-induced cell death through its role in the DNA repair process. [provided by RefSeq, Nov 2011] (NCBI Entrez Gene Database, 25996)
Link: http://www.ncbi.nlm.nih.gov/gene/25996
